Organism: Rattus norvegicus
Source: Rat Genome Database disease ontology annotations
Evidence codes: ISO sequence orthology

Genes annotated directly (3):
- Cc2d2a (coiled-coil and C2 domain containing 2A): ISO from CTD; ISO from OMIM; ISO from ClinVar PMID:16199547
- Cep290 (centrosomal protein 290): ISO from ClinVar PMID:16682970
- Tctn2 (tectonic family member 2): ISO from ClinVar PMID:16199547

Disease: Meckel syndrome 6
A Meckel syndrome that has material basis in an autosomal recessive mutation of the CC2D2A gene on chromosome 4p15.32.
Identifier: DOID:0070120
Synonyms: Meckel-Gruber syndrome, type 6; Meckel syndrome, type 6; MKS6
Parent terms: is a Meckel syndrome; is a polycystic kidney disease; is a Encephalocele
